ZNF680 (zinc finger protein 680)
Homo sapiens, ChEA3 tissue library, ovary

Content: genes co-expressed with the factor in samples of this tissue

Co-expressed genes (300):
ZNF107, ZNF138, ZNF800, ZNF148, ZBTB41, SP3, ALG10B, ZNF254, ZNF322, ZBTB44, AFTPH, DPY19L4, ZNF644, TIA1, HNRNPLL, ARL5A, ANKIB1, ZNF681, SPAST, CREB1, DDX6, SUCO, ZNF770, MAN1A2, GABPA,
HIPK3, MKLN1, ZNF518A, DCUN1D1, FBXL3, MOB1A, ZNF33A, KRIT1, PHIP, CTNNB1, TMEM106B, PPP4R2, TBL1XR1, ZMYM4, SKIL, MORC3, FRS2, EDEM3, SF3B1, FBXL4, PCMTD1, PPP1R9A, CCNT2, OMA1, ZNF451,
PLCG2, TMEM260, PPM1A, LIN7C, RICTOR, ATF7IP, KANSL1L, XPO1, BIRC6, CAND1, POT1, SLC30A6, FHIP2A, RBM27, SLC35A5, PCNP, ENPP4, THNSL1, PCMTD2, SERP1, RLF, RO60, OXR1, KLHL24, ZMYM2,
EXOC1, ATL2, RAB11FIP2, B3GNT2, HBP1, ARL5B, RIMBP3C, ZFR, ZDHHC20, ZNF91, FPGT, GTF2I, MFN1, CASD1, SACK1A, TRUB1, FOXN2, ZNF292, ZNF626, GLRX5, UBE3A, TMED10, CD46, ARHGAP5, PIK3CA,
PTPN4, SCAMP1, PUM2, ZC3H11A, ZBTB1, LMBRD2, ADD3, ITCH, LMBR1, AP5M1, SCYL2, AGL, PREPL, ZNF678, COP1, NCKAP1, GPBP1L1, ZNF117, DSG2, CUL5, FEM1B, NRIP1, CGGBP1, SLC35A3, APPL1,
FAM8A1, IRF2BP2, SHOC2, ZBTB10, SIKE1, PATJ, PNRC1, RBBP4, ZYG11B, RAB22A, TMEM87B, MARCHF7, ZNF260, ZNF43, TM9SF2, SAMTOR, ZNF24, NR1D2, WASL, MAGT1, MTPN, CEPT1, CEP70, EXOC4, ARHGAP12,
ZBTB33, UHMK1, EPC1, STXBP3, PRKCI, SUB1, SNX13, MIER1, RAB2A, RNF138, FAM204A, TMED2, ZNF525, ZNF737, ATP6V1A, VCPIP1, IREB2, SRP9, ZMYM1, NRSN1, SOCS5, SPRED1, PPP4R3B, DENND1B, SINHCAF,
BNIP3P40, CAPN7, TRMT1L, PAWR, ZNF808, ZNF816, VPS50, PTCD3, CAPZA2, AHR, ATP2B1, PJA2, TMEM165, MANEA, ZNF146, SYPL1, TMEM230, STAG2, MAP9, ADNP, HCFC2, C5orf24, PPEF2, KCTD12, SLC30A9,
KLHL9, PTAR1, DCTN4, STEAP2, GOLM2, SLC25A36, BMPR2, C5orf15, SRPK2, G2E3, TNKS2, WDR48, TMED7, REST, LCA5, RBM12B, PURB, AFF4, TRAPPC8, LMAN1, MRPL42, PEX1, ZZZ3, DMXL1, FZD3,
PLLP, CTDSPL2, FGD4, ZNF354B, HSD17B12, TMEM248, POLR2M, ZNF93, DIPK2A, ELMOD2, SLC30A7, ARPC5, RIF1, CLDN12, HLTF, FASTKD2, PKN2, ITM2B, CFAP97, PPP4R3A, PIK3C2A, NPAT, WAPL, MINDY2, ASNSD1,
PRKAA1, FNIP1, AZIN1, ZNRF2, STAM2, MAP4K3, SCAF11, CRNKL1, PCGF5, TBC1D15, RLIM, SESN3, NHLRC2, BMPR1B, TP53INP1, H3-3A, PPP1CB, CNST, BBS10, OSBPL8, XIAP, ZKSCAN1, TSLIG2, TWF1, TSC22D1,
VMA21, ZNF708, ZNF664, TMEM33, B3GALNT1, ZNF564, UFL1, RNF13, ZNF730, SLC38A2, FNBP1L, ZNF701, MGAT4A, PHTF2, ATM, NDUFS1, DNAJC10, PTEN, UBXN4, CXADR, PAIP1, ZNF98, PPIP5K2, CMTM6, MSANTD4
